EPB41L3 (Homo sapiens): relations recorded in curated interaction databases

EPB41L3 interacts with ABCE1 (BioGRID) [PMID 25659154]; ABL1 (IntAct) [PMID 17474147]; ACE2 (BioGRID) [PMID 36057605]; ACIN1 (IntAct/BioGRID) [PMID 24366813, 33961781]; ACTB (DIP) [PMID 12044158]; AFF1 (BioGRID) [PMID 33961781]; AFF4 (BioGRID) [PMID 33961781]; AGAP1 (BioGRID) [PMID 33961781]; AGTPBP1 (BioGRID) [PMID 33961781]; AP3B1 (IntAct/BioGRID) [PMID 24366813, 33961781]; AP3B2 (BioGRID) [PMID 33961781]; AP3D1 (IntAct/BioGRID) [PMID 24366813, 33961781]; AP3M1 (IntAct/BioGRID) [PMID 24366813, 33961781]; AP3M2 (BioGRID) [PMID 33961781]; AP3S1 (IntAct/BioGRID) [PMID 24366813, 33961781]; AP3S2 (BioGRID) [PMID 33961781]; ARF6 (BioGRID) [PMID 35844135]; ARHGEF16 (IntAct/BioGRID) [PMID 32203420]; ARL13B (BioGRID) [PMID 35844135]; ARL14 (BioGRID) [PMID 35844135]; ARL15 (BioGRID) [PMID 35844135]; ARL4C (BioGRID) [PMID 35844135]; ARRB2 (IntAct/BioGRID) [PMID 17620599]; ASB3 (BioGRID) [PMID 24337577]; ATAD3A (IntAct/BioGRID) [PMID 24366813].
EPB41L3 interacts with ATRX (BioGRID) [PMID 33961781]; ATXN1L (BioGRID) [PMID 16713569]; BOD1L1 (BioGRID) [PMID 33961781]; BRD3 (BioGRID) [PMID 31753913]; C11orf52 (BioGRID) [PMID 34079125]; C1orf35 (IntAct/BioGRID) [PMID 24366813]; CACNG5 (IntAct/BioGRID) [PMID 28514442, 33961781]; CADM1 (IntAct/BioGRID/HPRD) [PMID 12234973, 24366813]; CAV1 (BioGRID) [PMID 34079125]; CCNT1 (BioGRID) [PMID 33961781]; CD44 (BIND) [PMID 15688033]; CD6 (BioGRID) [PMID 33961781]; CDC42 (BioGRID) [PMID 31871319]; CDC5L (IntAct/BioGRID) [PMID 20467437]; CDH1 (BioGRID) [PMID 25468996]; CEP152 (IntAct/BioGRID/HPRD) [PMID 12421765]; CERS2 (BioGRID) [PMID 33961781]; CFTR (IntAct) [PMID 36012204]; CHD9 (BioGRID) [PMID 33961781]; CIC (BioGRID) [PMID 29844126]; CLK2 (BioGRID) [PMID 33961781]; CLNS1A (IntAct/BioGRID/HPRD) [PMID 16368544, 24366813, 33961781, 35271311]; CNTNAP2 (BioGRID/HPRD) [PMID 12542678]; COPRS (BioGRID) [PMID 33961781]; CRK (IntAct) [PMID 17474147].
EPB41L3 interacts with CSNK2A1 (IntAct/BioGRID) [PMID 24366813, 32707033]; CSNK2A2 (IntAct/BioGRID) [PMID 24366813]; CSNK2B (IntAct/BioGRID) [PMID 24366813]; CUL7 (BioGRID) [PMID 31343991]; CWC22 (IntAct/BioGRID) [PMID 24366813, 33961781]; CWC27 (IntAct/BioGRID) [PMID 24366813]; CXXC1 (BioGRID) [PMID 33961781]; CYP2S1 (IntAct/BioGRID) [PMID 28514442, 33961781]; DACH1 (BioGRID) [PMID 33961781]; DCAF1 (IntAct/BioGRID) [PMID 24366813]; DDAH2 (IntAct/BioGRID) [PMID 26186194, 28514442, 33961781]; DDB1 (IntAct/BioGRID) [PMID 24366813]; DERL1 (BioGRID) [PMID 28137758]; DHX15 (IntAct/BioGRID) [PMID 24366813]; DISC1 (IntAct/BioGRID) [PMID 29961565, 31413325]; DKC1 (IntAct/BioGRID) [PMID 24366813]; DPY30 (IntAct/BioGRID) [PMID 24366813]; DYNLL1 (IntAct/BioGRID) [PMID 24366813]; EBAG9 (BioGRID) [PMID 34079125]; EEF2K (IntAct/BioGRID) [PMID 32707033, 33961781]; EIF2B2 (IntAct/BioGRID) [PMID 24366813]; EIF2B4 (IntAct/BioGRID) [PMID 24366813]; EIF4A3 (BioGRID) [PMID 23084401]; ELAVL1 (BioGRID) [PMID 19322201]; ENY2 (IntAct/BioGRID) [PMID 24366813].
EPB41L3 interacts with EPB41 (BioGRID) [PMID 33961781]; EPB41L1 (IntAct/BioGRID) [PMID 24366813, 33961781]; EPB41L2 (IntAct/BioGRID) [PMID 24366813, 28514442, 33961781]; EPB41L5 (BioGRID) [PMID 33961781]; ERP44 (BioGRID) [PMID 24981860]; FAF2 (BioGRID) [PMID 26389662]; FBXO6 (BioGRID) [PMID 22268729]; FLOT1 (BioGRID) [PMID 34079125]; FMR1 (IntAct) [PMID 31413325]; FYN (IntAct) [PMID 17474147]; GID8 (IntAct/BioGRID) [PMID 24366813]; GLDC (BioGRID) [PMID 34244482]; GPATCH8 (IntAct/BioGRID) [PMID 24366813, 33961781]; GRIA4 (BioGRID) [PMID 12574408]; GSK3B (IntAct/BioGRID) [PMID 23455922, 29568061, 32707033, 33961781]; H2BC21 (BioGRID) [PMID 35271311]; HASPIN (IntAct/BioGRID) [PMID 32707033]; HDAC1 (BioGRID) [PMID 34709266]; HECTD1 (BioGRID) [PMID 33711283]; HRAS (IntAct) [PMID 30194290]; HSPA12A (IntAct/BioGRID) [PMID 24366813, 33957083, 33961781, 35271311]; HSPA12B (BioGRID) [PMID 33961781]; HSPA8 (BioGRID) [PMID 32687490]; HSPB1 (IntAct/BioGRID) [PMID 25277244]; HTT (IntAct) [PMID 17500595].
EPB41L3 interacts with HUWE1 (BioGRID) [PMID 25147182]; IDH2 (BioGRID) [PMID 24981860]; IGSF21 (IntAct) [PMID 16169070]; JUN (IntAct) [PMID 25609649]; KANK1 (IntAct/BioGRID) [PMID 24366813]; KBTBD4 (BioGRID) [PMID 33417871]; KCNK3 (IntAct) [PMID 36012204]; KDM1A (BioGRID) [PMID 34709266]; KDM4C (IntAct/BioGRID) [PMID 24981860]; KIF1C (IntAct/BioGRID) [PMID 26496610]; KIF7 (IntAct/BioGRID) [PMID 26496610]; KRAS (IntAct/BioGRID) [PMID 30194290, 34079125]; KRT222 (BioGRID) [PMID 33961781]; LCK (BioGRID) [PMID 34079125]; LYAR (IntAct/BioGRID) [PMID 24366813]; LYN (BioGRID) [PMID 34079125]; MAGEL2 (BioGRID) [PMID 34265304]; MAGOH (BioGRID) [PMID 23084401]; MAPT (IntAct) [PMID 26402096, 32812023, 35063084]; MARCKS (BioGRID) [PMID 34079125]; MBIP (BioGRID/HPRD) [PMID 16189514, 19060904]; MECOM (BioGRID) [PMID 23858473]; MED4 (IntAct/BioGRID) [PMID 25281560]; MIDEAS (IntAct/BioGRID) [PMID 26496610]; MISP (IntAct/BioGRID) [PMID 28514442, 33961781].
EPB41L3 interacts with MLLT1 (BioGRID) [PMID 33961781]; MLLT3 (IntAct/BioGRID) [PMID 24366813, 33961781]; MYC (BioGRID) [PMID 29467282, 35013218]; NAA40 (BioGRID) [PMID 33916271]; NACAD (BioGRID) [PMID 33961781]; NAF1 (IntAct/BioGRID) [PMID 24366813, 33961781]; NDN (IntAct/BioGRID) [PMID 32529326]; NKAP (BioGRID) [PMID 33961781]; NR3C1 (IntAct) [PMID 20195357]; NRAS (IntAct/BioGRID) [PMID 30194290]; NUAK1 (IntAct/BioGRID) [PMID 32707033]; NUAK2 (IntAct/BioGRID) [PMID 32707033]; NUMA1 (IntAct/BioGRID) [PMID 24366813, 33961781, 35271311]; OCLN (BioGRID) [PMID 34079125]; PALS1 (BioGRID) [PMID 33961781]; PAXIP1 (BioGRID) [PMID 21163940]; PIGR (BioGRID) [PMID 34638806]; PIP4K2A (IntAct/BioGRID) [PMID 24366813]; PIP4K2B (IntAct/BioGRID) [PMID 24366813]; PIP4K2C (IntAct/BioGRID) [PMID 24366813]; PLA2G12A (IntAct/BioGRID) [PMID 24366813]; PLA2G2A (BIND) [PMID 15688033]; PLEKHA4 (BioGRID) [PMID 31091453]; PMAIP1 (BioGRID) [PMID 32913203]; PML (BioGRID) [PMID 34795231].
EPB41L3 interacts with PNN (IntAct/BioGRID) [PMID 24366813, 33961781]; PPIG (BioGRID) [PMID 33961781]; PRICKLE3 (IntAct/BioGRID) [PMID 28514442, 33961781]; PRKN (BioGRID) [PMID 35256949, 35509820]; PRMT1 (BioGRID) [PMID 34728620]; PRMT5 (IntAct/BioGRID) [PMID 24366813, 33961781]; PRP4K (IntAct/BioGRID) [PMID 24366813]; PSEN1 (IntAct/BioGRID) [PMID 21163940]; RAB35 (BioGRID) [PMID 34079125]; RAC1 (BioGRID) [PMID 31871319]; RAC3 (BioGRID) [PMID 31871319]; RANBP9 (IntAct/BioGRID) [PMID 24366813]; RBFA (IntAct/BioGRID) [PMID 24366813]; RCOR1 (BioGRID) [PMID 34709266]; RFWD3 (BioGRID) [PMID 33961781]; RHBDD1 (BioGRID) [PMID 31177093]; RHBDF2 (BioGRID) [PMID 31177093]; RHOA (BioGRID) [PMID 31871319]; RHOD (BioGRID) [PMID 31871319]; RHOF (BioGRID) [PMID 31871319]; RHOG (BioGRID) [PMID 31871319]; RHOJ (BioGRID) [PMID 31871319]; RHOQ (BioGRID) [PMID 31871319]; RHOU (BioGRID) [PMID 31871319]; RICTOR (BioGRID) [PMID 35973513].
EPB41L3 interacts with RIF1 (BioGRID) [PMID 24981860]; RIOK1 (IntAct/BioGRID) [PMID 32707033, 33961781]; RIPK4 (IntAct/BioGRID) [PMID 32707033]; RNF144A (BioGRID) [PMID 29212245]; RNPS1 (IntAct/BioGRID) [PMID 24366813, 33961781]; RPS15 (IntAct/BioGRID) [PMID 24366813]; RTF1 (BioGRID) [PMID 33961781]; SAP18 (IntAct/BioGRID) [PMID 24366813, 33961781]; SCML1 (IntAct/BioGRID) [PMID 24366813, 33961781]; SCOC (IntAct/BioGRID) [PMID 24366813]; SEC62 (BioGRID) [PMID 32788342]; SETD1A (IntAct/BioGRID) [PMID 24366813, 33961781]; SIRT7 (BioGRID) [PMID 22586326]; SLCO2B1 (HPRD) [PMID 16169070]; SLX4 (IntAct) [PMID 19596235]; SMCHD1 (BioGRID) [PMID 24981860]; SMURF1 (BioGRID) [PMID 23184937]; SMYD2 (IntAct/BioGRID) [PMID 17353931, 18065756]; SNAI1 (BioGRID) [PMID 29331416]; SNCA (BioGRID) [PMID 36634849]; SNRPB (IntAct/BioGRID) [PMID 24366813, 33961781]; SNRPD3 (BioGRID) [PMID 33961781]; SNRPN (IntAct/BioGRID) [PMID 28514442, 33961781]; SPANXN2 (IntAct/BioGRID) [PMID 32296183]; SPTA1 (DIP/BioGRID) [PMID 12044158, 16889989].
EPB41L3 interacts with SPTB (DIP) [PMID 12044158]; SPTBN1 (BIND/BioGRID) [PMID 15116094, 15688033]; SRC (IntAct) [PMID 17474147]; SRRM1 (IntAct/BioGRID) [PMID 24366813]; SRRM2 (IntAct/BioGRID) [PMID 24366813, 33961781]; STAU1 (BioGRID) [PMID 30948266, 36232890]; STX7 (BioGRID) [PMID 34079125]; TAF1A (BioGRID) [PMID 33961781]; TAF1B (BioGRID) [PMID 33961781]; TAF1C (BioGRID) [PMID 33961781]; TAF1D (BioGRID) [PMID 33961781]; TAF2 (IntAct/BioGRID) [PMID 24366813]; TAF4 (BioGRID) [PMID 24981860]; TBK1 (BioGRID) [PMID 37506885]; TCF4 (IntAct/BioGRID) [PMID 25416956]; TIPARP (BioGRID) [PMID 35439318]; TNFAIP8L1 (BioGRID) [PMID 35152003]; TNIP2 (BioGRID) [PMID 27609421]; TNRC18 (BioGRID) [PMID 33961781]; TP53 (BioGRID) [PMID 32807901]; TUBA1A (IntAct) [PMID 27291054]; TUBB3 (IntAct) [PMID 27291054]; U2SURP (BioGRID) [PMID 24981860]; UBE3A (BioGRID) [PMID 29511261]; UCHL3 (BioGRID) [PMID 30559450].
EPB41L3 interacts with UNC13A (IntAct/BioGRID) [PMID 12421765]; VANGL1 (IntAct/BioGRID) [PMID 24366813, 33961781]; VANGL2 (BioGRID) [PMID 33961781]; VIRMA (BioGRID) [PMID 29507755]; WDR26 (IntAct/BioGRID) [PMID 24366813]; WDR77 (IntAct/BioGRID) [PMID 24366813, 33961781]; WWC1 (IntAct/BioGRID) [PMID 24366813, 33961781]; YWHAB (IntAct/BioGRID/HPRD) [PMID 11996670, 15324660, 17353931, 24255178, 24366813, 36931259]; YWHAE (IntAct/BioGRID) [PMID 24366813, 33961781, 36931259]; YWHAG (IntAct/BioGRID/HPRD) [PMID 11996670, 15324660, 17353931, 20936779, 24366813, 33961781 and 1 more]; YWHAH (IntAct/BioGRID/HPRD) [PMID 11996670, 24366813, 36931259]; YWHAQ (IntAct/BioGRID/HPRD) [PMID 16368544, 17353931, 23444366, 24366813, 33961781, 36931259]; YWHAZ (IntAct/BioGRID/HPRD) [PMID 15324660, 17353931, 33961781, 36931259]; ZC3H18 (IntAct/BioGRID) [PMID 24366813, 33961781]; ZCCHC10 (BioGRID) [PMID 33961781]; ZCCHC17 (BioGRID) [PMID 33961781]; ZFPL1 (BioGRID) [PMID 34079125]; ZRANB2 (IntAct/BioGRID) [PMID 24366813].
EPB41L3 is in a complex with CADM1 (CORUM) [PMID 25780926]; MPP3 (CORUM) [PMID 25780926].